Organism: Homo sapiens
Source: Alliance of Genome Resources disease annotations
Evidence codes: IAGP association of genotype and phenotype

Associated genes (1):
- KIR3DS1 (killer cell immunoglobulin like receptor, three Ig domains and short cytoplasmic tail 1): implicated, IAGP PMID:23486513

Disease: polyomavirus-associated nephropathy
A viral infectious disease has material basis in BK polyomavirus (Betapolyomavirus hominis).
Identifier: DOID:0040086
Synonyms: PVAN
Parent terms: is a kidney disease; is a viral infectious disease
